Organism: Mus musculus
Source: MSigDB 2026.2.Mm, Mammalian Phenotype Ontology

Members (385):
2310061I04Rik, Aatk, Adcy3, Adipor2, Ahi1, Aifm1, Akap13, Akt3, Aldh4a1, Ankfy1, Apaf1, App, Arfgef1, Arhgap33, Arhgap44, Arhgef2, Arid1a, Arnt, Arx, Asns, Aspm, Ass1, Atf2, Atp6v0a1, Atr,
Atxn1, Atxn7, Axin1, B4galt2, Bckdk, Bdnf, Bhlhe22, Bloc1s2, Bmp6, Bola2, Cacna2d2, Camsap1, Camsap2, Camsap3, Casp2, Casp9, Cav1, Ccdc124, Ccdc88a, Ccdc92, Ccnf, Cd36, Cd81, Cdk13, Cdk5rap2,
Cdkn1a, Cdkn1b, Celsr1, Cep135, Cep55, Cep63, Cers1, Cfap91, Chd7, Chd8, Chmp1a, Chsy1, Cit, Ckb, Clcn3, Clp1, Cnbp, Copb2, Cpap, Cplane1, Cpt1c, Cripto, Csmd3, Csnk2a1, Ctnnb1,
Ctsf, Cul3, Cux2, Cycs, Cyp11b1, Cyp27a1, Dagla, Ddit3, Dedd, Dennd1a, Dhcr7, Disc1, Dkk1, Dlg5, Dnaaf3, Dnajc30, Dnmt3a, Drd1, Dst, Dusp8, Dync1h1, Dync2i1, Dync2i2, Dync2li1, Dyrk1a,
Eef1d, Efcab3, Efna5, Egfr, Eif4e2, Eif4h, Emx1, En1, Erf, Esr2, Fads1, Fbxo41, Fbxo45, Fbxw8, Fgfr2, Fmo5, Foxg1, Foxp2, Frs2, Gcm2, Ghr, Gkn2, Gli3, Gnb1, Gnpat,
Gnptab, Gnptg, Gpc1, Gpld1, Gpr85, Gpt2, Grhl2, Grik5, Grn, Gulo, Hap1, Hdac2, Hectd3, Hepacam, Hesx1, Hfe, Hgs, Hhex, Hif1a, Hirip3, Hmga2, Hsd17b2, Hsd17b7, Hspa5, Htra2,
Htt, Id3, Id4, Ids, Ift88, Igf2bp1, Igf2r, Itgb1, Itpr1, Itsn1, Kat6b, Katnb1, Kcna1, Kdm2b, Kdm4b, Kidins220, Kif14, Kif1b, Kif20b, Kif3b, Kif4, Kif5c, Kif6, Kifbp, Klf3,
Kptn, Lama2, Lamc1, Lhcgr, Lhx2, Lias, Lmnb1, Lmnb2, Lmx1a, Lrp6, Lrrc4b, Magee2, Magoh, Mapk6, Mapk8ip3, Marcks, Marcksl1, Mark2, Matcap1, Mbd1, Mbd5, Mboat7, Mc5r, Mcoln1, Mcph1,
Mecp2, Minpp1, Mir124a-1, Mir124a-1hg, Mir199a-2, Mlc1, Mmut, Mocos, Mplkip, Msi2, Mtor, Mvp, Myt1l, Nav1, Nbea, Ncald, Ncam1, Ncaph2, Nde1, Negr1, Nfix, Nipbl, Nlgn3, Nlgn4l, Npc1,
Nr2e1, Nrdc, Odad3, Ogt, Ophn1, Otc, Otp, Otx1, Otx2, Pah, Pak1ip1, Pappa2, Patz1, Pbx1, Pcm1, Pcmt1, Pcnt, Pdcd6ip, Pdpk1, Pdzd8, Peli1, Pex2, Pfdn5, Pgap1, Phf2,
Phgdh, Pign, Pik3r2, Pikfyve, Plaa, Plcb1, Plppr4, Pnkp, Pogz, Pole4, Ppard, Ppil1, Ppp1r9b, Ppp4c, Ppt1, Ppt2, Pqbp1, Prkab1, Pten, Ptgis, Pthlh, Ptpn6, Ptpn9, Ptprs, Pura,
Pygo2, Rab39b, Rabl2, Ranbp1, Rax, Rb1, Rbfox3, Rere, Rnf10, Rnf112, Rsph9, Rspo1, Rtn4rl2, Sbf1, Scn1a, Selenbp1, Selenot, Sema3a, Serping1, Setd2, Sf3b4, Sfrp1, Sgta, Shh, Sirt1,
Six3, Slc12a6, Slc1a4, Slc2a1, Slc6a4, Slc9a6, Slk, Slx1b, Smarca1, Smg9, Smpd1, Snph, Sox11, Sox4, Sp9, Spef2, Spg11, Spin4, Spred2, Sptb, Ssbp2, Ssbp3, Steep1, Strada, Sun1,
Svbp, Syn2, Syngap1, Taar3, Tafa5, Taok1, Taok2, Tbc1d7, Tbr1, Tbx6, Tcf20, Tcf4, Tcf7l1, Tert, Tg, Thap1, Thoc2, Tkt, Tlcd3b, Tle3, Tmem237, Tmem263, Tmem67, Tnfrsf11b, Tomm7,
Top2b, Tph2, Trappc9, Trim67, Trim71, Trmt10a, Trp53, Ttc21b, Tubb2b, Tubg1, Tulp3, Ube3a, Ube3b, Ubqln4, Usp14, Vax1, Vcl, Vcp, Wasf1, Wbp11, Wdfy3, Wdr62, Wls, Wwox, Xpnpep1,
Zbtb16, Zdhhc13, Zdhhc17, Zfp24, Zfp423, Zfp462, Zfp521, Zfyve26, Zg16, Zic2

Gene list: MP_ABNORMAL_BRAIN_SIZE
deviation from the average range of brain size for an organism
Exact source: MP:0000771
